PMC7950759 F3
Homo sapiens, Enrichr library PFOCR Pathways 2023

Study: PMC7950759
Set type: genes read from a pathway figure of a published paper
Resource: https://pfocr.wikipathways.org/

Genes (9):
- AKT1 (AKT serine/threonine kinase 1)
- AKT2 (AKT serine/threonine kinase 2)
- LCK (LCK proto-oncogene, Src family tyrosine kinase)
- PIAS3 (protein inhibitor of activated STAT 3)
- PRMT1 (protein arginine methyltransferase 1)
- SMURF1 (SMAD specific E3 ubiquitin protein ligase 1)
- SMURF2 (SMAD specific E3 ubiquitin protein ligase 2)
- SRC (SRC proto-oncogene, non-receptor tyrosine kinase)
- TRAF4 (TNF receptor associated factor 4)
